# WTM2 (transcriptional modulator)

Organism: Saccharomyces cerevisiae
Source: TFLink, small- and large-scale evidence

Targets (135):
AIM17, ARE2, ASF1, ATG29, BAP2, BAT2, BSC1, BUB3, CCA1, CDC14, CDC21, CDC5, CHS1, CIT1, CKS1, CLN1, COG1, COX19, CSI2, DAT1, DMA2, DSN1, DYN2, ECM3, FDC1,
FRE5, FRT1, FYV1, GAD1, GAT2, GLC3, GLK1, GPD1, GPI18, GPX1, GSY1, GSY2, GYP7, HIF1, HRK1, HSH49, HSP104, HSP30, HST2, ICT1, IGD1, IPI1, IRC6, ISF1, IZH2,
IZH4, KRE29, LSM3, MOG1, MSC1, MSS1, MTD1, NAF1, NDE1, NDI1, NET1, NFT1, NNF1, NOP19, NRG1, NUC1, OCA1, OLE1, PCL1, PCL2, PCL7, PFK27, PGM2, PHO5, PMP3,
PSD1, PST1, PUN1, QCR6, RAD27, RGI1, RHO2, RRN3, RRP7, RSM7, SCT1, SDS24, SFK1, SGO1, SGS1, SLT2, SMB1, SOL4, SPI1, SPT21, SSE2, SSU72, STB1, STE13, STF2,
STP3, STP4, SWI1, SYM1, TDA1, TDA4, TDH1, TFS1, TOS4, TPO2, TPO4, TPS1, TPS2, TRM3, TSL1, UBX6, UBX7, UFE1, UIP3, USV1, UTP15, VHR2, VIK1, VTH2, WHI2,
WTM2, YDC1, YGP1, YLH47, YML6, YOX1, YPK2, YPS1, YPS3, YRO2
